# TG(24:1(15Z)/20:4(8Z,11Z,14Z,17Z)/18:3(9Z,12Z,15Z))

Organism: Homo sapiens
Source: Harmonizome dataset HMDB Metabolites of Enzymes
Set type: metabolite
Association: protein-metabolite associations by manual literature curation
Measurement: association by literature curation

Genes (34):
- CEL (carboxyl ester lipase)
- DGAT2 (diacylglycerol O-acyltransferase 2)
- LIPF (lipase F, gastric type)
- CPT2 (carnitine palmitoyltransferase 2)
- CPT1A (carnitine palmitoyltransferase 1A)
- APOB (apolipoprotein B)
- PNPLA3 (patatin like domain 3, 1-acylglycerol-3-phosphate O-acyltransferase)
- CPT1B (carnitine palmitoyltransferase 1B)
- PNPLA4 (patatin like domain 4, phospholipase and triacylglycerol lipase)
- APOA1 (apolipoprotein A1)
- CES1 (carboxylesterase 1)
- MOGAT1 (monoacylglycerol O-acyltransferase 1)
- DGAT1 (diacylglycerol O-acyltransferase 1)
- CD36 (CD36 molecule (CD36 blood group))
- MTTP (microsomal triglyceride transfer protein)
- APOA4 (apolipoprotein A4)
- LIPA (lipase A, lysosomal acid type)
- LIPG (lipase G, endothelial type)
- LIPE (lipase E, hormone sensitive type)
- MOGAT2 (monoacylglycerol O-acyltransferase 2)
- P4HB (prolyl 4-hydroxylase subunit beta)
- PNLIPRP1 (pancreatic lipase related protein 1)
- APOA5 (apolipoprotein A5)
- PNLIP (pancreatic lipase)
- SLC27A1 (solute carrier family 27 member 1)
- PLB1 (phospholipase B1)
- MGLL (monoglyceride lipase)
- LIPC (lipase C, hepatic type)
- PNLIPRP2 (pancreatic lipase related protein 2 (gene/pseudogene))
- APOC3 (apolipoprotein C3)
- CETP (cholesteryl ester transfer protein)
- APOE (apolipoprotein E)
- MOGAT3 (monoacylglycerol O-acyltransferase 3)
- LPL (lipoprotein lipase)

Link: http://www.hmdb.ca/metabolites/HMDB52326
